C19orf75
Homo sapiens, Enrichr library BioPlex 2017

Set type: proteins that physically interact with the named protein or belong to its complex
Resource: http://bioplex.hms.harvard.edu/

Genes (97):
AP1B1 ARFGEF1 ARFGEF2 ARFGEF3 BTAF1 C3orf52 CAND2 CD276 CDK5RAP3 CIP2A CNTN1 COG4 COG8 CWC22 DDX20 DEPDC1 DYM EIF2B1 EIF2B2 EIF2B3 EIF2B4 EIF2B5 EIF4G3 ELAPOR2 EPHA2
EVI5L EXOC6 EXOC7 EXOC8 FAM114A2 FGFR2 GCA GEMIN2 GEMIN4 GEMIN6 GEMIN8 GPC3 GPN3 GSDME HEATR3 HOOK2 INIP INTS3 INTS4 IPO11 IPO13 IPO4 IPO7 IPO8 IPO9
KIF14 KNTC1 LOC100510688 LTN1 MAP3K4 MIGA1 MIGA2 MON2 MPZL1 NF1 NOP9 NRN1 NUP107 NUP160 OCLN PDS5A PEX19 PPP1R15B RADIL RANBP6 RINT1 RNF213 RYK SAAL1 SDK2
SETX SLC29A1 SLC39A10 SNX14 STAG1 STAG2 SYMPK TBC1D22B TBC1D9B THADA TNFSF9 TNPO1 TNPO2 TNPO3 TSC2 TTC12 TTI1 TUBGCP3 UBE4A VPS8 XPO4 XPO6
